endocytic vesicle
Bos taurus, Gene Ontology annotations

A membrane-bounded intracellular vesicle formed by invagination of the plasma membrane around an extracellular substance. Endocytic vesicles fuse with early endosomes to deliver the cargo for further sorting.

Identifier: GO:0030139
Synonyms: endocytotic transport vesicle; endocytotic vesicle
Parent terms: is a cytoplasmic vesicle
Child terms with annotated genes: endocytic vesicle membrane (53); clathrin-coated endocytic vesicle (14); phagocytic vesicle (74); endocytic vesicle lumen (1)
Aspect: cellular component
Evidence codes: IBA biological aspect of ancestor; IEA electronic annotation; ISS sequence or structural similarity

Genes annotated directly (8):
- ARRB2 (arrestin beta 2): located in, IEA; ISS
- DPP4 (dipeptidyl peptidase 4): located in, ISS
- EHD1 (EH domain containing 1): located in, IEA | is active in, IBA
- FLOT2 (flotillin 2): located in, ISS
- HYAL2 (hyaluronidase 2): located in, ISS
- IGF2R (insulin like growth factor 2 receptor): located in, IEA; ISS
- LPAR2 (lysophosphatidic acid receptor 2): colocalizes with, IEA
- RAB13 (RAB13, member RAS oncogene family): located in, IEA; ISS

Genes annotated directly: located in, IEA (18):
- ABCA1 (ATP binding cassette subfamily A member 1)
- AMOT (angiomotin)
- APOA1 (apolipoprotein A1)
- ARF6 (ADP ribosylation factor 6)
- AVPR1A (arginine vasopressin receptor 1A)
- AVPR2 (arginine vasopressin receptor 2)
- CUBN (cubilin)
- DYSF (dysferlin)
- EGFR (epidermal growth factor receptor)
- ITSN1 (intersectin 1)
- KIF5B (kinesin family member 5B)
- LRP2 (LDL receptor related protein 2)
- PIK3C2B (phosphatidylinositol-4-phosphate 3-kinase catalytic subunit type 2 beta)
- PLD1 (phospholipase D1)
- RAB5C (RAB5C, member RAS oncogene family)
- SH3KBP1 (SH3 domain containing kinase binding protein 1)
- STX7 (syntaxin 7)
- VAMP4 (vesicle associated membrane protein 4)

Genes annotated directly: is active in, IBA (11):
GAPVD1, RAB5A, STAM2, RINL, RABGEF1, RAB20, EHD4, RAPGEF2, HEATR5B, MYO6, RIN1

Genes annotated directly: is active in, IBA | located in, IEA (5):
- RABEP1 (rabaptin, RAB GTPase binding effector protein 1)
- RAB11FIP4 (RAB11 family interacting protein 4)
- AMN (amnion associated transmembrane protein)
- RAPGEF6 (Rap guanine nucleotide exchange factor 6)
- RAB5B (RAB5B, member RAS oncogene family)

Further genes annotated to more specific terms (86):
ZYX, TYRP1, NOD1, CTSS, SLC9A9, BoLA, NOD2, VAMP7, ATG14, SCARB2, RAB7B, RILP, RAB38, DNM2, STXBP2, LAMP1, DYNC1LI1, RAB8B, STON1, RAB22A, SYK, AP2M1, VIM, CTLA4, CDC42EP2,
SRGAP2, FMNL1, TLR2, EPS15, IFI47, PIP4P1, WAS, ZDHHC5, RAB39A, PLD4, INPP5F, RAB14, AP2A2, RAB34, RAB11A, CLCN3, SLC15A2, RAB23, TLR6, AP2S1, ACTG1, OCRL, PIKFYVE, CORO1A, RAB11B,
CSF3, SLC18A3, LRRK2, E1BI37, INPP5B, APPL2, A0A3Q1MSA6, RAB32, SLC48A1, LOC512672, SLC11A1, RAB7A, P13753, RAB31, MPEG1, TBC1D5, HVCN1, TLR9, CLTC, SNX3, AMBRA1, LMBRD1, TLR8, CLEC4E, CSF3R,
PIP4P2, UNC93B1, RAB8A, TLR7, MTOR, AP2B1, SYT7, RAB11FIP5, STXBP3, GSN, P13752
